GO term: 2-isopropylmalate synthase activity
Species: Arabidopsis thaliana
Database: Gene Ontology annotations
Description: Catalysis of the reaction: 3-methyl-2-oxobutanoate + acetyl-CoA + H2O = (2S)-2-isopropylmalate + CoA + H+.
Identifier: GO:0003852
Parent terms: is a acyltransferase activity, acyl groups converted into alkyl on transfer
Aspect: molecular function
Evidence codes: EXP inferred from experiment; IBA biological aspect of ancestor; IDA direct assay; IEA electronic annotation; IGI genetic interaction; ISS sequence or structural similarity; NAS non-traceable author statement

Genes annotated directly (4):
- IMS1 (2-isopropylmalate synthase 1): enables, EXP PMID:15155874; IDA PMID:17189332; IGI with MAML-4 PMID:28522547; IEA; 2 more
- MAM1 (methylthioalkylmalate synthase 1): enables, IBA
- MAML-4 (methylthioalkylmalate synthase-like 4): enables, IDA PMID:17189332; IDA PMID:28522547; IEA; IBA
- IMS2 (2-isopropylmalate synthase 2): enables, NAS PMID:12432038; IBA
